Organism: Canis lupus familiaris
Source: Gene Ontology annotations
Aspect: biological process
Evidence codes: IBA biological aspect of ancestor; IEA electronic annotation

Genes annotated directly (4):
- B3GNT7 (UDP-GlcNAc:betaGal beta-1,3-N-acetylglucosaminyltransferase 7): involved in, IEA
- B4GALT4 (beta-1,4-galactosyltransferase 4): involved in, IEA
- CHST1 (carbohydrate sulfotransferase 1): involved in, IEA
- LOC489707 (carbohydrate sulfotransferase 6): involved in, IBA; IEA

GO term: keratan sulfate proteoglycan biosynthetic process
The chemical reactions and pathways resulting in the formation of keratan sulfate proteoglycans, which consist of a core protein linked to a keratan sulfate glycosaminoglycan. The keratan sulfate chain is composed of the repeating disaccharide unit beta-(1,4)-N-acetyl-D-glucosamine-beta-(1,3)-galactose, both of which can be sulfated. Keratan sulfate chains can be covalently linked either to an asparagine residue (N-linked) of the core protein via a high mannose oligasacccharide linker or to serine/threonine residues (O-linked) of the core protein via a core 2 type-linker.
Identifier: GO:0018146
Synonyms: keratan sulfate anabolism; keratan sulfate biosynthesis; keratan sulfate formation; keratan sulfate synthesis; keratan sulphate biosynthesis; keratan sulphate biosynthetic process
Parent terms: is a proteoglycan biosynthetic process; is a keratan sulfate proteoglycan metabolic process
